Transcription factor: IRX2 (iroquois homeobox 2)
Organism: Homo sapiens
Source: ChEA3 tissue library, upper GI
Content: genes co-expressed with the factor in samples of this tissue

Co-expressed genes (300):
DAMA-236L13.20, NECAB2, SENP3-EIF4A1, UBQLN4P1, TLX1, VAX2, RP13-39P12.2, HMX1, AL021546.6, CCT6A, SSU72L2, XRCC6P2, NOLC1, NSUN2, HOXD11, ADRA1B, SSU72L5, TSSK6, TEX19, RP11-244F12.1, POTEF, EEF1A1P16, POM121, GJA3, HOXD13,
NEK2P4, HCG4, CCDC187, SLC9A3P2, CCT5, SSTR5, RP11-989E6.13, HNRNPA3P12, KRT8P3, KRT8P14, IQCJ-SCHIP1, YBX1, SPR, VAV2, ANXA2P1, YBX1P2, NRG1, TIGD3, YWHAG, EIF5A, COL17A1, HSPD1, SNRPFP1, ULBP3, KRT9,
HNRNPA3P1, SLC3A2, ASS1P12, ACTBP1, AL034550.1, RP11-146E13.5, HMGA1P1, GAPDHP25, CCT5P2, PRNP, FIBCD1, PCNPP1, AARS1, CDH3, MYBL2, YWHAZP2, ALX4, ALG1L6P, DARS2, RP11-262H14.5, PAX7, KRT8P13, TVP23C-CDRT4, CEP55, KLK14,
LHX3, EGFR, ACTL8, SLC7A5, ACTBP2, SCDP1, PSME2P2, RP4-734P14.4, HSPD1P5, HDGF, KRT8P18, RP11-815J4.7, SCD, HNRNPA3P10, CTD-2033A16.2, SUMF2, ZNF572, XRCC6P5, GAPDHP58, FOXM1, CDC25B, RP11-61N20.3, RP11-630I5.1, SRP9P1, GAPDHP65,
RP5-961K14.1, VOPP1, C1QL4, SLC25A5P5, ACTG1P20, RANP6, RP11-540B6.2, FASN, PFN1, RPL7AP58, YWHAZP4, CAV1, RP11-603B24.2, HOXD12, GEMIN8P4, LPCAT1, FSCN1, EIF4A1P10, NUCLEOLIN, EIF4A1P7, PSPHP1, RRS1, RP11-447H19.1, SNX5P1, RPL8,
HNRNPA1P8, KRT8P7, PDIA3, ABHD17AP4, RP11-500M8.7, HOXC10, PRPS1P2, PKMP5, EIF5AP4, MCM7, HOXC13, SPANXC, CYP2F2P, FAM53A, AC097711.1, CHCHD2P8, HSPE1P3, HTR6, SETP14, PKM, SAPCD2, ITGB4, CSE1L, SLC39A1, CHCHD2,
EIF4H, RANGAP1, DUSP5P1, RANP1, EMX1, RP11-571M6.15, OR2AG2, LMNB1, PKDREJ, CHCHD2P2, MTX1LP, GAPDHP38, ATP5F1CP1, WNT3A, IRAK1, KRT74, SH2D2A, GAPDHP21, CCT3, TUBB4B, ACTG1P11, ACTG1P2, DDX21, ESPNL, AC112229.1,
PPP1R26, NSMF, RP4-641G12.4, XRCC6, GAPDHP69, EEF1A2, UBE2SP1, PLK1, NUP210, CTC-308K20.3, SPANXA1, SPANXA2, RP11-343C2.11, RP11-5P18.10, IRX2-DT, DBF4P1, KRT8P48, INHA, ACTG1P19, LY6E, TSSK5P, SURF4, LAMA5, PPIAP9, FAM201B,
KRT18P28, KCNJ5-AS1, GOT2, EIF3B, RP11-134K13.2, ITGA6, RPSAP76, EEF1A1P26, KRT17P3, HK2P1, RP11-216L13.21, POTEKP, CRYBB2, RP11-577H5.5, RP11-274B21.4, NONO, HNRNPA1P26, SHMT2, ZNF488, POLD2P1, ANXA2P3, SLC25A5, KRT8P8, YWHAEP5, PXN,
RPN2, AHCY, RP11-69M1.3, RP11-9L18.2, AC005336.4, ZNF890P, RP11-390G14.1, ARTN, TUBB2BP1, NOP2, TPI1P2, PADI3, MYBBP1A, MYOF, CTD-2313D3.1, RAI1, CTC-512J14.7, KLK9, LRRN4, AJUBA, KPNA2, ACTG1P15, EN1, HMGA1P8, AC018641.7,
GAPDHP29, HOXC9, TUBBP10, HNRNPKP1, RP11-488L18.1, ADGRG1, TOP1MT, PAICS, DKK1, SNRPB, RPL13P, UCN2, NKX1-2, EEF1A1P2, HSPE1-MOB4, MTSS2, OXCT2, HNRNPK, DHX9P1, NDOR1, ANKRD63, RPL4P1, CYCSP39, WNT7B, OLA1,
VSTM5, DEFB126, HSPA8P7, FERMT1, CGB5, RP11-193H5.2, DNAJA1P3, PRSS23, ANXA8, RP11-486B10.4, AC078899.1, CTD-2135J3.4, TP53TG5, HNRNPA1P44, ACTBP14, GAPDH, YWHAZ, HNRNPA1P28, HMGA1, ACTG1P24, UGT1A3, GNRHR2P1, CYP26A1, EIF4A1P5, CGB8
